Disease: Diamond-Blackfan anemia 14 with mandibulofacial dysostosis
Species: Saccharomyces cerevisiae S288C
Database: Alliance of Genome Resources disease annotations
Description: A Diamond-Blackfan anemia characterized by Diamond-Blackfan anemia, bilateral microtia, and cleft palate that has material basis in hemizygous mutation in the TSR2 gene on chromosome Xp11.22.
Identifier: DOID:0111897
Synonyms: DBA14; TSR2-RELATED CONDITION
Parent terms: is a X-linked recessive disease; is a Diamond-Blackfan anemia; is a Mandibulofacial Dysostosis
Evidence codes: IEA electronic annotation

Associated genes (1):
- TSR2 (Tsr2p): implicated via orthology, IEA based on TSR2 (Hsa)
